eef2k
Homo sapiens, Harmonizome dataset GeneRIF Biological Term Annotations

eukaryotic elongation factor 2 kinase. This gene encodes a highly conserved protein kinase in the calmodulin-mediated signaling pathway that links activation of cell surface receptors to cell division. This kinase is involved in the regulation of protein synthesis. It phosphorylates eukaryotic elongation factor 2 (EEF2) and thus inhibits the EEF2 function. The activity of this kinase is increased in many cancers and may be a valid target for anti-cancer treatment. [provided by RefSeq, Jul 2008] (NCBI Entrez Gene Database, 29904)

Set type: biological term
Association: gene-biological term associations from literature-supported statements describing functions of genes
Measurement: association by literature curation

Genes (3):
- CDK2 (cyclin dependent kinase 2)
- EEF2 (eukaryotic translation elongation factor 2)
- EEF2K (eukaryotic elongation factor 2 kinase)
